Organism: Homo sapiens
Source: Harmonizome dataset DisGeNET Gene-Disease Associations
Set type: disease
Association: gene-disease associations curated from genetic association studies
Measurement: genetic association by data aggregation from genome-wide association and other genetic association studies

Genes (11):
NEK1 STAC3 KMT2D UBB KCNK9 POLR3A SON COL2A1 TP63 GRHL3 COL11A2

Gene set: Submucous Cleft Soft Palate
A cleft of the muscular (soft) portion of the palate that is covered by mucous membrane. Soft-palate submucous clefts are characterized by a midline deficiency or lack of muscle tissue. (Human Phenotype Ontology, HP_0011819)
Link: https://www.disgenet.org/browser/0/1/0/C4023175
